Organism: Candida tropicalis MYA-3404
Source: Gene Ontology annotations
Aspect: biological process
Evidence codes: IEA electronic annotation

Genes annotated directly (2):
- ILV1 (threonine ammonia-lyase): acts upstream of or within, IEA
- ILV2 (acetolactate synthase catalytic subunit): acts upstream of or within, IEA

GO term: L-valine biosynthetic process
The chemical reactions and pathways resulting in the formation of valine, 2-amino-3-methylbutanoic acid.
Identifier: GO:0009099
Synonyms: valine anabolism; valine biosynthesis; valine formation; valine synthesis
Parent terms: is a pyruvate family amino acid biosynthetic process; is a branched-chain amino acid biosynthetic process
